GO term: regulation of norepinephrine secretion
Species: Homo sapiens
Database: Gene Ontology annotations
Description: Any process that modulates the frequency, rate or extent of the regulated release of norepinephrine.
Identifier: GO:0014061
Synonyms: regulation of noradrenaline secretion
Parent terms: is a regulation of catecholamine secretion
Regulates: regulates norepinephrine secretion
Child terms with annotated genes: negative regulation of norepinephrine secretion (5); positive regulation of norepinephrine secretion (3)
Aspect: biological process
Evidence codes: IEA electronic annotation; ISS sequence or structural similarity

Genes annotated directly (3):
- ADORA3 (adenosine A3 receptor): involved in, IEA
- ADORA2A (adenosine A2a receptor): involved in, IEA
- FFAR3 (free fatty acid receptor 3): involved in, ISS

Further genes annotated to more specific terms (8):
ADRA2B STX1A OXT ADRA2A GHSR ADRA2C P2RY1 KCNB1
